Organism: Mus musculus
Source: RegNetwork

Targets (1):
- Dlg4 (discs large MAGUK scaffold protein 4)

Regulator: Anks1 (ankyrin repeat and SAM domain containing 1)
